# VAX1 (ventral anterior homeobox 1)

Organism: Homo sapiens
Source: ChEA3 tissue library, hematopoietic
Content: genes co-expressed with the factor in samples of this tissue

Co-expressed genes (300):
RP11-761B3.1, AP001258.5, RP11-767N6.2, RPS27P16, MARK2P8, EIF4BP1, ZNF71, RP5-966M1.7, RP11-317G22.2, BCAP31P2, RP11-420K14.1, HORMAD1, ZNF552, SEC31A, RPL35AP35, SOCS5P4, RP4-740C4.5, OR7E7P, NR2C1, RADX, CTNND2, AL049758.2, BCL2L14, CALM2P1, STK33,
RP11-1060J15.3, AC138517.4, DTX2P1, RP5-1100H13.3, OR7E117P, RP11-452K12.6, GEMIN2, AC009945.4, RP11-353J17.3, ACKR4, AKAP14, U66059.29, NUP205, AC019109.1, FAM76A, ANKRD20A18P, RP11-566K19.9, RP11-58C22.1, IGSF22, OR7A10, RP3-499B10.3, ACTR3BP4, RPS3AP23, CTD-2336H13.1, RTCA,
NBPF7P, RP11-12K11.1, CTD-3199J23.6, MTND5P13, NGFR, RP11-781P14.3, PPP1R13B, RPL29P22, PRR23D2, KRT8P25, BBIP1, EVC, AC007272.3, RP11-182J1.14, RP11-848P1.9, PRR23D1, HSPE1P23, TCP11X1, RP13-88F20.1, RP5-964H19.2, RP11-107F6.4, CTD-2381F24.1, AC000374.1, HMGA1P6, PYY,
FAM81A, RNF5P1, TUBGCP5, RP11-252I13.1, RP11-40G16.1, MORN3, PAPLN, TBC1D24, AC007919.19, OMD, RP11-402J6.3, LRRC27, CIMIP2C, HOMER2P2, CCL28, PTCD2, RPL7P43, TAS2R46, RP5-967N21.2, RP11-655M14.4, MCTP1, TLCD1, FAM174A, RP11-417N10.5, NUDT13,
GRM7, PLA2G4C, GPC5, CLECL1, GAL3ST4, SOHLH2, MRPS18CP4, PITPNM3, IGFL2, DHX8, TUBAP1, SDAD1, BTBD18, RP11-219A15.1, PDCL3P1, PANX1, LCA5L, MYPN, NIF3L1, SLC6A4, FAM9B, SNX29, ASXL3, ADAP1, NIPAL1,
ZNF169, MTATP6P3, RP11-255H23.5, AC098828.3, SYCP1, CH17-13I23.3, AL356289.1, LSMEM1, RP11-986G18.3, NEK2P2, SLC29A4P2, MRPS6P2, ZNF517, COLQ, KIF28P, CFTR, RP11-46B11.2, RETSAT, CTC-543D15.1, HMGA1P3, PRR19, MEIG1, TCF23, RP11-368M16.3, LDLRAD4,
P2RX5-TAX1BP3, MTND2P4, SLC1A6, RP11-617J18.1, APOLD1, AL353662.1, RP11-690G19.4, H4C16, KRT8P35, RPS6P20, TRMT5, CYSRT1, CTD-2349B8.1, PHYH, NECTIN4, EIF3FP1, NOL9, GPHRA, CLEC19A, RP11-972K6.1, PGA3, RP13-130D24.1, RP11-164C12.1, OR2A15P, DRC3,
LRRC2, LAMC3, LRRC26, CD99P1, KMT5AP1, C3orf85, KRT8P14, SPMIP8, GCFC2, RP11-963H4.2, EMC3-AS1, BCO2, PRMT8, PPIE, RP11-310A13.2, RP11-402G3.4, FBLN7, MAST4, SNAP23P1, MTCYBP14, ALG10B, ZNF572, RP3-486I3.4, NRBF2P5, PAXBP1P1,
RPL23AP31, DUTP7, ADAM1B, CTD-2160D9.1, ZBTB37, TRIM60P11Y, HAMP, LRRC49, RGS9, RP11-248J23.7, ROPN1L, GUSBP3, CRPPA, TACR2, DLG2, ZNF843, VN1R84P, TAF13, RPL21P65, PTCH1, CHDH, ESR2, RBM22P2, PPIAP1, HMGB1P5,
ITPA, TNNI1, RP11-272G22.3, SLC30A4, PSMD10P2, TSLIG1, TAS2R62P, GTF2IRD1, SCN3B, MRPS10P2, RAB3B, DGCR5, RPL35AP32, ZMYND12, C1QTNF6, APOBEC2, THAP5P1, OXGR1, OR4K13, BEX2, RP1-179N16.3, RP11-231P20.2, HIF1A, RP11-137N23.1, YWHAEP2,
FGF22, OR1D2, ENOSF1, STRA6, LAMTOR3, RP11-356I18.1, FMO3, CENPC, SLC29A4, TPI1P2, CDK5RAP2, MTND4LP2, MYT1L, RP11-15G8.1, TTC16, TMEM191C, RFPL1, RP11-1396O13.1, AC074141.1, LURAP1, CH507-42P11.1, GAPDHP62, RP3-418A9.3, TMEM41B, U47924.6,
CHURC1, HIGD1AP5, HSP90AA5P, RAE1, USHBP1, MTCO3P8, XKR4, RPL21P122, RP11-295P9.13, PA2G4P2, RP4-620F22.3, TYR, FER1L4, ZNF773, NACAP8, KB-1980E6.2, CPAMD8, NOTCH4, ZNF527, FILIP1, CTC-425K20.1, COMMD6, MTND4P2, MPPED2, XKR5
